# TSC22D4

Organism: Homo sapiens
Source: miEAA, NPInter mature

microRNAs (38):
- hsa-miR-124-3p
- hsa-miR-126-3p
- hsa-miR-1285-3p
- hsa-miR-1321
- hsa-miR-153-3p
- hsa-miR-186-3p
- hsa-miR-198
- hsa-miR-2053
- hsa-miR-2054
- hsa-miR-3180-3p
- hsa-miR-3202
- hsa-miR-320a-3p
- hsa-miR-320b
- hsa-miR-320c
- hsa-miR-320d
- hsa-miR-331-3p
- hsa-miR-335-3p
- hsa-miR-374a-3p
- hsa-miR-374b-3p
- hsa-miR-4292
- hsa-miR-4328
- hsa-miR-4429
- hsa-miR-455-3p
- hsa-miR-486-3p
- hsa-miR-488-3p
- hsa-miR-490-3p
- hsa-miR-520a-3p
- hsa-miR-525-3p
- hsa-miR-590-3p
- hsa-miR-602
- hsa-miR-605-5p
- hsa-miR-649
- hsa-miR-650
- hsa-miR-656-3p
- hsa-miR-759
- hsa-miR-802
- hsa-miR-9-3p
- hsa-miR-944
